Organism: Homo sapiens
Source: miEAA, NPInter mature

microRNAs (4):
- hsa-miR-1250-5p
- hsa-miR-3126-3p
- hsa-miR-596
- hsa-miR-711

microRNA set: LGI4
